ammonium transmembrane transport
Schizosaccharomyces pombe, Gene Ontology annotations

The process in which ammonium is transported across a membrane. Ammonium is the cation NH4+.

Identifier: GO:0072488
Synonyms: ammonium membrane transport
Parent terms: is a transmembrane transport; is a nitrogen compound transport
Child terms with annotated genes: ammonium import across plasma membrane (4)
Aspect: biological process
Evidence codes: IBA biological aspect of ancestor; IEA electronic annotation

Genes annotated directly (3):
- amt1 (plasma membrane ammonium transmembrane transporter Amt1): involved in, IEA; IBA
- amt2 (plasma membrane ammonium transmembrane transporter Amt2): involved in, IEA; IBA
- amt3 (plasma membrane ammonium transmembrane transporter Amt3): involved in, IEA; IBA

Further genes annotated to more specific terms (1):
- amf1 (transporter Amf1)
